microRNA set: regulation of activin receptor signaling pathway (GO:0032925)
Species: Homo sapiens
Database: miEAA, GO Annotations indirect mature

microRNAs (111):
- hsa-miR-181b-5p
- hsa-miR-590-5p
- hsa-miR-4784
- hsa-miR-573
- hsa-miR-15b-5p
- hsa-miR-6859-5p
- hsa-miR-5582-3p
- hsa-miR-181c-5p
- hsa-miR-25-3p
- hsa-miR-185-5p
- hsa-miR-541-5p
- hsa-miR-3125
- hsa-miR-6838-5p
- hsa-miR-889-3p
- hsa-miR-520g-3p
- hsa-miR-369-3p
- hsa-miR-367-3p
- hsa-miR-106a-3p
- hsa-miR-216a-5p
- hsa-miR-92b-3p
- hsa-miR-374b-3p
- hsa-miR-505-5p
- hsa-miR-4261
- hsa-miR-543
- hsa-miR-410-3p
- hsa-miR-374b-5p
- hsa-miR-548f-3p
- hsa-miR-181d-5p
- hsa-miR-6783-5p
- hsa-miR-513c-3p
- hsa-miR-663b
- hsa-miR-561-5p
- hsa-miR-33a-3p
- hsa-miR-644a
- hsa-miR-548az-3p
- hsa-miR-3973
- hsa-miR-100-5p
- hsa-miR-4282
- hsa-miR-4795-5p
- hsa-miR-363-3p
- hsa-miR-217-5p
- hsa-miR-98-5p
- hsa-miR-15a-5p
- hsa-miR-4271
- hsa-miR-577
- hsa-miR-7108-5p
- hsa-miR-16-5p
- hsa-miR-20a-5p
- hsa-miR-4433a-3p
- hsa-miR-21-5p
- hsa-miR-218-5p
- hsa-miR-548c-3p
- hsa-miR-1244
- hsa-miR-548e-3p
- hsa-miR-3150b-3p
- hsa-miR-5011-5p
- hsa-miR-3616-5p
- hsa-miR-6864-3p
- hsa-miR-646
- hsa-miR-4524b-5p
- hsa-miR-4775
- hsa-miR-548a-3p
- hsa-miR-375-3p
- hsa-miR-4496
- hsa-miR-5692c
- hsa-miR-451b
- hsa-miR-93-5p
- hsa-miR-503-5p
- hsa-miR-106b-5p
- hsa-miR-433-3p
- hsa-miR-513a-3p
- hsa-miR-545-3p
- hsa-miR-497-5p
- hsa-miR-544a
- hsa-miR-151a-5p
- hsa-miR-320a-3p
- hsa-miR-26b-5p
- hsa-miR-873-3p
- hsa-miR-4262
- hsa-miR-595
- hsa-miR-151b
- hsa-miR-3925-5p
- hsa-miR-6835-3p
- hsa-miR-32-5p
- hsa-miR-4725-3p
- hsa-miR-92a-3p
- hsa-miR-5692b
- hsa-miR-376a-3p
- hsa-miR-4524a-5p
- hsa-miR-6830-5p
- hsa-miR-195-5p
- hsa-miR-6780b-5p
- hsa-miR-103a-3p
- hsa-miR-6735-3p
- hsa-miR-137-3p
- hsa-miR-3672
- hsa-miR-519d-3p
- hsa-miR-766-5p
- hsa-miR-548ar-3p
- hsa-miR-5681a
- hsa-miR-424-5p
- hsa-miR-6077
- hsa-miR-1250-3p
- hsa-miR-181a-5p
- hsa-miR-3916
- hsa-miR-3664-3p
- hsa-miR-3606-3p
- hsa-miR-1277-5p
- hsa-miR-510-5p
- hsa-miR-4768-3p
- hsa-miR-374a-5p
